microRNA set: cellular response to topologically incorrect protein (GO:0035967)
Species: Mus musculus
Database: miEAA, GO Annotations indirect mature

microRNAs (3):
- mmu-miR-324-3p
- mmu-miR-362-5p
- mmu-miR-758-3p
